axon extension
Rattus norvegicus, Gene Ontology annotations

Long distance growth of a single axon process involved in cellular development.

Identifier: GO:0048675
Synonyms: axon extension involved in development
Parent terms: is a neuron projection extension; part of axonogenesis
Child terms with annotated genes: axon extension involved in regeneration (1); axon extension involved in axon guidance (9)
Aspect: biological process
Evidence codes: IBA biological aspect of ancestor; IEA electronic annotation; IMP mutant phenotype; ISO sequence orthology; ISS sequence or structural similarity; TAS traceable author statement

Genes annotated directly (13):
- C9orf72 (C9orf72, member of C9orf72-SMCR8 complex): involved in, ISS; IBA; IEA; ISO
- Cdk5 (cyclin-dependent kinase 5): involved in, TAS PMID:11276227
- Cdk5r1 (cyclin-dependent kinase 5 regulatory subunit 1): involved in, TAS PMID:11276227
- Cttn (cortactin): involved in, IMP PMID:26261183
- Dclk1 (doublecortin-like kinase 1): acts upstream of or within, ISO | involved in, IBA
- Edn1 (endothelin 1): involved in, IEA; ISO
- Nlgn3 (neuroligin 3): involved in, IMP PMID:19406211
- Sema5a (semaphorin 5A): acts upstream of or within, ISO | involved in, IBA
- Sema5b (semaphorin 5B): acts upstream of or within, ISO | involved in, IBA
- Ssna1 (SS nuclear autoantigen 1): involved in, IBA; ISO
- Ulk1 (unc-51 like autophagy activating kinase 1): acts upstream of or within, ISO | involved in, IBA; IEA
- Ulk2 (unc-51 like autophagy activating kinase 2): acts upstream of or within, ISO | involved in, IBA; IEA
- Usp9x (ubiquitin specific peptidase 9, X-linked): acts upstream of or within, ISO | involved in, IEA; ISO

Genes annotated directly: acts upstream of or within, ISO (18):
Lhx2, Mir124-3, Spg11, Mapt, Mir124-2, Pou4f2, Vcl, Slc9a6, Sema7a, Raph1, Ndn, Itgb1, Pou4f3, Mir124-1, Bdnf, Map1b, Dvl1, Dcx

Genes annotated directly: involved in, ISO (5):
Auts2, Cyfip1, Edn2, Edn3, Ednra

Further genes annotated to more specific terms (10):
- Slit2 (slit guidance ligand 2)
- Alcam (activated leukocyte cell adhesion molecule)
- Nrp2 (neuropilin 2)
- Sema3f (semaphorin 3F)
- Slit3 (slit guidance ligand 3)
- Nrp1 (neuropilin 1)
- Lamb2 (laminin subunit beta 2)
- Slit1 (slit guidance ligand 1)
- Sema3a (semaphorin 3A)
- Smo (smoothened, frizzled class receptor)
